GO term: histone H3S10 kinase activity
Species: Candida parapsilosis CDC317
Database: Gene Ontology annotations
Description: Catalysis of the reaction: histone H3-serine (position 10) + ATP = histone H3-phosphoserine (position 10) + ADP. This reaction is the addition of a phosphate group to the serine residue at position 10 of histone H3.
Identifier: GO:0035175
Synonyms: histone kinase activity (H3-S10 specific); histone serine kinase activity (H3-S10 specific); histone-serine kinase activity (H3-S10 specific)
Parent terms: is a protein serine/threonine kinase activity; is a histone H3 kinase activity
Aspect: molecular function
Evidence codes: IEA electronic annotation

Genes annotated directly (1):
- IPL1 (aurora kinase): enables, IEA
